Gene set: maintenance
Species: Homo sapiens
Database: Harmonizome dataset GeneRIF Biological Term Annotations
Set type: biological term
Association: gene-biological term associations from literature-supported statements describing functions of genes
Measurement: association by literature curation

Genes (1047):
TPMT, REST, SCNN1B, H2AX, TACC2, MIR205, CCL4, FZD7, TIMELESS, LIG3, CTCFL, SKI, APOB, SNAP25, TYROBP, MAPK9, KIR3DL1, GLIS2, DNAJB8, SRC, RAB1A, PSME3, ESCO2, MCM4, RBBP9,
KCNE1, CD74, SMC6, PLIN1, DNAJC2, STC1, SOX9, PHF6, RNF146, CTNND1, RELN, TSLP, AIFM1, DDX11, LLGL1, IGF1R, VKORC1, SLURP1, STX5, TPP2, STK3, CDH2, NIN, SMC5, ADM,
APOH, NANOG, SIPA1, SMC1A, MAPRE2, MMS19, NPY, P2RX7, VEGFA, TAC3, ITGA6, ZNF217, HTR3A, INIP, RAB3D, TRRAP, HBP1, ADAMTS1, KCNA3, TERF2, CRIM1, PPP2R2B, GPSM2, SEMA5B, ASIC3,
EDN1, CYP19A1, MIR210, NEIL2, NR1I2, FTO, DNA2, ITGA2B, PKD1, KIF4A, CDX2, WNT7A, ARRB2, CRY2, UBB, CCM2, RAD51D, MBD1, CR2, IDO1, SAG, TFAP2B, YY1, GJB1, GRM2,
TGFB1, MIR200B, SOX10, NRROS, TBCE, TWIST1, IL15, IGHE, CEP57, GLRX, MTOR, GGCX, TNFRSF8, WT1, MUS81, MIR17, XIST, DISC1, BRIP1, NOTCH1, RUNX1T1, CDKN2C, PTN, BECN1, CCND1,
SP1, CSRP3, ADCYAP1R1, LGR5, ZBTB33, MSI1, CTNNA1, MECP2, SETX, INS, TNFSF13B, ECM1, CNTFR, WRN, IRF4, SLC26A4, IL22, ATL1, FIS1, CCL11, SLC22A4, EZH2, SNCG, MAP3K7, DDAH1,
ERAP2, IL6, CTNNB1, ACTN4, PRKN, TNMD, WNT3A, HNF1B, LATS1, ALX4, LMX1B, SFTPD, ABCA1, EPM2A, HLA-A, PRX, CCNE1, MS4A8, STK4, SEMA4D, PDCD6IP, SRSF10, TSC2, MSH4, FBXO32,
VLDLR, KRT5, UBE2D3, DCLRE1B, PROZ, PINX1, UGT2B17, ADRB1, HNRNPK, KCNJ5, HNF4A, RAC1, EN2, CENPA, NPPB, HRAS, MST1, ROMO1, LGALS3BP, POMC, TELO2, DNM2, CD86, AURKAIP1, BMP4,
SYNE2, MYO6, MPZ, IL10RA, DBN1, EPCAM, FBXL4, EGFR, FOXC1, HMMR, UNC50, TNNI3, CTC1, SGO1, STAT5A, RFX3, PROX1, DLG5, RPA1, CD44, LILRB2, COPS5, MAPK1, RAD9A, TOP2A,
KCNE3, MAPK3, GTF2H1, RPA2, MPL, APOL1, ADAMTS13, JAK2, SPHK1, HMGCR, CSTF2, UPF1, XRCC6, IGF1, SCN1A, PARP1, SIRT1, ZNF513, RECQL4, MMP1, INF2, ERCC6, BMI1, ERBB2, CD4,
MT1X, GNAS, CDKN2D, IGF2, DAB2, PRKCD, CMPK1, NDRG1, CFTR, ICOSLG, RFX6, HPRT1, MARVELD2, HOXB4, CREB1, TRIM32, MSX2, TOPBP1, PEX11G, TP63, SRSF3, FGF18, GSTM3, WNT4, MGP,
SDC4, NFKB1, IKZF1, AATF, MMP9, ORM1, VTCN1, MYH14, UCP2, IMPDH2, BLM, ADGRB3, APP, APOA5, GJA8, CD36, PIK3CA, TXNRD2, PMS2, MIR200C, ATP2C1, VIP, AFG3L2, MYC, EIF3H,
EED, EHMT1, GRM3, PI4KA, USP20, THBS1, PDGFRA, SON, NCOA6, TOP3A, PIF1, GCSAM, POU5F1, RHOA, FLG, SMARCA5, HNRNPA3, ITPR1, PFKFB4, PF4, CHEK2, TET1, SRF, EGF, GADL1,
RECQL, CCR5, LRP1, POT1, HSF1, ERBB4, SUMO1, MIF, CDC25C, OPRM1, MSTN, BRCA2, NR5A2, PLXDC1, CDH1, CLASP2, MYH9, E2F1, MTHFR, MIR302A, MAP2K1, CCNA2, WDR48, ABCB5, FES,
HOXA13, DNMT3A, PTTG1, PRKCE, BAK1, DKK1, LCN2, HRH3, NEWENTRY, PTPN11, NECAB3, CDH13, MCAM, APOE, TNF, AGR2, BMPR2, HSPG2, CD63, RRAS, CLCN3, PKM, REL, BMP6, PAF1,
EFHD2, NFATC2, SERPINF1, KIF20A, GAPDH, PLCH2, HTRA2, CRP, PTPN1, TIMM23, KAT6A, CDKN2A, BCL2L11, DYNC1LI1, ACVR1, KIF2C, DFFA, TERC, VSIG4, AHSG, MMS22L, HLA-G, MT1H, SLC8A1, P4HB,
VDAC1, SNAI1, TNFSF12, MRE11, ATR, RP1, MIR221, PLK1, NOS3, TNKS, THBS2, TYK2, ZNRF2, MT1G, KDELR1, SMAD3, ADAM10, ARTN, S100A9, DDX6, ADCYAP1, PHB1, PTBP1, IL12B, MLH1,
PARK7, PTPRZ1, GATA3, FKBP10, IL1B, ADGRG1, NR5A1, ME1, OTX2, ATP13A2, GATA4, FGF2, ENPP1, MMP2, POLD4, PAX8, CASR, PTGS1, ERAP1, IFNG, APEX1, FBLN5, MIR190A, RRM2B, DRD5,
PRDX3, SYNM, KIF11, BDNF, KRAS, AURKA, CP, SPAST, TLR4, NOD1, TP53, IL27, PRDM14, GSK3A, PDCD1, ALOX5, ENDOG, LAMA5, GDAP1, FEN1, FBL, CCN5, POU2F1, P2RY12, TBP,
TAF4, NR4A2, MCM7, CDX1, CTLA4, CYP21A2, RBM42, PKNOX1, FGFR2, IL9, AQP4, AUP1, CYP3A5, MCM2, PDGFB, SOST, PDX1, NRXN3, AQP10, NTRK1, HRG, SELENOP, LEP, AKT1, MIR145,
HDAC1, USP30, EXOG, KIF2A, UGT2B7, ABCC1, ACTG1, IL17A, PTPN6, IQGAP1, IL15RA, CCL19, TWNK, S1PR1, CAMK2A, KIRREL1, GCC2, COMT, ISL2, HMGB1, FBXL22, NR4A1, LPAR1, HDAC2, INTS3,
NHEJ1, RFC1, CDK1, EP300, VPS4B, SMAD4, FOXO1, PRDX4, OLIG1, POLG, RB1, EXO1, ESR2, OPTN, YIF1A, PRKCA, MRS2, RMND1, ALDH1A1, WFDC1, TFPI2, SCD, NOLC1, GATA1, HDAC3,
FTCD, NGF, LGALS1, LGALS3, NR1H4, CCNB2, MYBL2, ASAP3, RCHY1, NTRK3, ICOS, KCNH2, NRTN, KCNJ10, ICAM1, XRCC1, CREB3L1, HTR1A, IL21, CFL1, TGFBR2, CXCR3, HOXA11, DIAPH3, ATM,
HOOK2, CSF2, GPLD1, PML, CDC45, KIR3DL2, PEX11A, CHEK1, CAPN2, RFTN1, VPS4A, HDAC5, PPP1R9B, VCP, OLR1, ADIPOQ, HIF1A, CCNB1, RNASE6, TGFB3, TG, HBEGF, STAT1, SPSB1, HAVCR2,
SLC12A2, KCNJ11, MYCN, SKIL, PRKAA1, MYO9B, TSN, USP7, BARD1, IL2RA, CYP4A11, E2F4, TONSL, PKD2, CTSK, TTK, MIR200A, ZEB1, FBXW7, PTK2, TLR2, FGF1, DICER1, PEX11B, YME1L1,
TRPV1, FHIT, WARS1, CDH5, STAT5B, BRAF, UBR5, TNFRSF11A, GATA2, PCNA, KRT14, ABCA8, NBN, SOSTDC1, FLT1, CDKN1B, GHRL, MCPH1, CLTC, SLC6A4, PHOX2B, CNKSR3, TERT, DHX9, NTRK2,
XRCC5, AURKB, LGALS9, ITGB3, MTA1, CDC25A, GSK3B, CD274, C4BPA, CYP7B1, SLC25A4, RLIM, DRD2, DNMT1, DAP3, MCM3, STAT3, APOA4, NEUROD1, FGF23, HMOX1, DHTKD1, PIK3CG, FMR1, CBL,
CXCR4, MCM10, SMURF1, USB1, ANXA5, RAB6A, ACTN1, STAT6, DSG4, MORC2, ARRB1, NAA50, SFN, FRG1, CFLAR, NPM1, PRUNE2, HCRT, PPIA, DPPA3, CTSD, KLKP1, CD160, MYH10, TREX2,
PPARGC1B, MT1E, SEM1, SPP1, SOX2, STARD4, EPAS1, ERCC4, TNFSF11, PECAM1, SHH, RBBP4, CRH, AKT1S1, IL7, ARF6, FNDC3B, UNC13D, GDNF, SLC38A4, LLGL2, SNCA, ZFP36, FOXC2, CIB1,
TCAP, CD80, EIF4E, BSG, SEMA3A, YAP1, TIMP1, MAPK8, PAFAH1B1, PTMA, XPO1, FCGR1A, BST2, CYP4F2, BCL2, CTH, SELENOH, SLC27A3, RHOB, CHUK, AAAS, NOA1, SKA1, NCOA3, APOC3,
CCL5, SCNN1G, PRKD1, KISS1, KDR, CXCL12, TNFSF13, FBXL5, PLD2, ALDH5A1, TMPRSS6, EPHB2, SRD5A3, DLG1, SLC25A33, IL10, TYR, CKAP2, PDGFRB, MC1R, TINF2, AHR, STMN3, CAV1, PPARG,
LPAR6, NUMA1, SOCS3, RPSA, SULT2B1, NOD2, NRF1, HTR2A, JUN, SREBF1, BRCA1, RNF168, MC4R, LPL, ALCAM, IL2, NR2E1, LOX, ETS1, DTL, PREX1, SALL4, PTGS2, RAD52, BAG3,
FOXM1, HSD11B1, MSH6, PSPN, FOXL2, RAB43, TMPRSS2, AQP1, ADAR, PLK4, ERVW-1, GORASP2, SH3GLB1, BUB1, NEBL, RFX2, CTBP2, CSTF3, CDC14B, PTPRU, CDCA5, ZC3HAV1, USO1, AGRN, CD40,
FCN3, MMP3, APOA1, HNRNPA1, RBBP8, HES1, SPARC, TPBG, IL25, TGFBR3, FMN2, RFX1, ITGB1, AHCY, NRAS, RASSF1, TIMP2, BIRC5, COPA, FDX1, FGF4, SLC11A2, SSBP1, S1PR5, AIPL1,
APC, PROM1, CERS3, ARX, CDK2, OGG1, IFN1@, UHRF1, SLC2A1, PFKP, ADAM12, PNKP, S100A11, MBL2, EPHX1, SMAD2, PLCD1, CCR1, ATRIP, CXCL13, HAMP, LMNA, CEP152, TGFB2, CORO7,
IL4, CYP2C19, RPA4, KLF4, IL23A, ZNRF1, IMMT, TNFRSF6B, GJA5, UBE2D2, COL18A1, ACKR3, OCLN, FBXO7, SPRR3, RAD51, CXCL14, DKC1, EWSR1, SLAMF1, FGF19, HJURP, OPA1, ANXA6, HNRNPC,
ID2, KTN1, PRDM1, RPS6KA3, CHRM1, CYP2C9, AKT2, VCAM1, ATF3, CCN2, HOXD8, NCAM1, BMP7, HNF1A, KMT2A, BCCIP, LNPEP, DNMT3B, BCL11B, ACD, EPHA2, TYRP1, ECT2, CCL2, VSX2,
ADORA2A, MIR21, SFPQ, DLG2, TRAP1, IL32, NUCLEOLIN, MSH2, NOX5, DYNC1LI2, NGFR, JUP, ADAMTSL4, ALPL, IL5, SMARCB1, NF1, STX3, KLK1, DRD1, GAS7, HCN1, BRD4, SORBS2, SERPINA1,
CDKN1A, BIN1, SNAI2, FOXA1, MIR222, HSPB1, BTC, MCL1, VIM, UGT2B15, RXRA, UCHL1, POLM, PCDH15, RNF169, CDK5RAP2, CCNK, SLC7A6, VWA1, TXNDC9, WDR73, NRG1, EPB41, AICDA, SMN1,
APLN, SETP14, STX6, ESR1, F8, CHI3L1, SLC9A1, ZEB2, CDC42, SPAG5, FOXO3, KMT5A, ALS2, TNFRSF13C, CHP1, PTEN, UCN2, FOXP3, SRXN1, HYPK, SCN5A, MDM2, RAD50, SIRT6, NR1I3,
ERG, ESRRG, SETDB1, CEP350, PSKH1, SETD2, SYK, KDM5B, PALB2, ATP5MC1, MIR616, AHI1, CD40LG, ADRB2, IKBKE, RUNX2, POSTN, HCRTR2, LIF, HCN2, CHMP4B, CYP3A4, TERF1, RARA, TARBP2,
UBTF, KCNE2, CSF2RB, CDC6, VGLL4, KCNJ2, ZNF24, OCRL, PITX2, REN, MFRP, ELN, BMPER, H3-4, SCYL1, DR1, WNT5A, MYD88, MITF, EIF2AK2, SKA2, NOP10
